# alkane 1-monooxygenase activity

Organism: Drosophila melanogaster
Source: Gene Ontology annotations
Aspect: molecular function
Evidence codes: IDA direct assay

Catalysis of the reaction: octane + reduced rubredoxin + O2 = 1-octanol + oxidized rubredoxin + H2O.

Genes annotated directly (1):
- Cyp6a8 (Cytochrome P450 6a8): enables, IDA PMID:15555597

Identifier: GO:0018685
Synonyms: alkane 1-hydroxylase activity
Parent terms: is a oxidoreductase activity, acting on paired donors, with incorporation or reduction of molecular oxygen, reduced iron-sulfur protein as one donor, and incorporation of one atom of oxygen
